Organism: Mus musculus
Source: Alliance of Genome Resources curated wild-type expression
Aspect: anatomical structure

Genes expressed here (3):
- Kdm1a (lysine (K)-specific demethylase 1A): (TS28, RNA in situ)
- Th (tyrosine hydroxylase): (TS28, immunohistochemistry)
- Uchl1 (ubiquitin carboxy-terminal hydrolase L1): (TS28, immunohistochemistry)

Structure: nerve of prostate gland
Identifier: EMAPA:32285
Parent terms: is a nerve of male reproductive system; part of prostate gland
